# osteoarthritis

Organism: Xenopus tropicalis
Source: Alliance of Genome Resources disease annotations
Evidence codes: IEA electronic annotation

An arthritis that has material basis in worn out cartilage located in joint.

Associated genes (168):
- errfi1: implicated via orthology, IEA based on Errfi1 (Mmu)
- trpv4l.2: implicated via orthology, IEA based on TRPV4 (Hsa)
- bag6: implicated via orthology, IEA based on BAG6 (Hsa)
- LOC100491214: implicated via orthology, IEA based on MMP3 (Hsa), Mmp3 (Rno) | marker via orthology, IEA based on MMP3 (Hsa)
- hsp90aa1: marker via orthology, IEA based on HSP90AA1 (Hsa)
- LOC100494460: implicated via orthology, IEA based on FCGR2A (Hsa)
- anxa5: marker via orthology, IEA based on ANXA5 (Hsa)
- becn1: marker via orthology, IEA based on BECN1 (Hsa), Becn1 (Rno)
- lepr: marker via orthology, IEA based on LEPR (Hsa) | implicated via orthology, IEA based on LEPR (Hsa)
- mhc1-uba7.4 (major histocompatibility complex, class 1, UB alpha chain, subfamily 7, member 4): implicated via orthology, IEA based on HFE (Hsa)
- tgfa: marker via orthology, IEA based on TGFA (Hsa), Tgfa (Rno)
- tnfrsf10b: marker via orthology, IEA based on Tnfrsf10b (Rno)
- mhc1-uba2.2: implicated via orthology, IEA based on HFE (Hsa)
- anxa2: marker via orthology, IEA based on ANXA2 (Hsa)
- ptgs2: marker via orthology, IEA based on Ptgs2 (Rno) | implicated via orthology, IEA based on PTGS2 (Hsa)
- bcl2: marker via orthology, IEA based on BCL2 (Hsa), Bcl2 (Rno)
- acan: implicated via orthology, IEA based on ACAN (Hsa) | marker via orthology, IEA based on Acan (Rno)
- mhc1-uba7.3: implicated via orthology, IEA based on HFE (Hsa)
- LOC116406858: implicated via orthology, IEA based on FCGR2A (Hsa)
- pik3r1: marker via orthology, IEA based on PIK3R1 (Hsa)
- slc26a2: implicated via orthology, IEA based on SLC26A2 (Hsa)
- ptges: marker via orthology, IEA based on Ptges (Rno)
- mhc1-uba16: implicated via orthology, IEA based on HFE (Hsa)
- ctnnb1: marker via orthology, IEA based on Ctnnb1 (Rno)
- atf6: marker via orthology, IEA based on Atf6 (Rno)
- gh2: marker via orthology, IEA based on GH1 (Hsa)
- esr1: implicated via orthology, IEA based on ESR1 (Hsa)
- bmp2: implicated via orthology, IEA based on BMP2 (Hsa)
- mmp13l: marker via orthology, IEA based on Mmp13 (Rno) | implicated via orthology, IEA based on MMP13 (Hsa)
- azgp1 (provisional): implicated via orthology, IEA based on HFE (Hsa)
- adam12: implicated via orthology, IEA based on ADAM12 (Hsa)
- penk: marker via orthology, IEA based on Penk (Rno)
- LOC100494817: implicated via orthology, IEA based on TRPV4 (Hsa)
- trpv4l: implicated via orthology, IEA based on TRPV4 (Hsa)
- bglap: implicated via orthology, IEA based on Bglap (Rno); IEA based on BGLAP (Hsa) | marker via orthology, IEA based on BGLAP (Hsa)
- LOC100491547: marker via orthology, IEA based on MMP8 (Hsa) | implicated via orthology, IEA based on Mmp3 (Rno)
- fcrlb: implicated via orthology, IEA based on FCGR2A (Hsa)
- mmp2: marker via orthology, IEA based on MMP2 (Hsa)
- bmp7: implicated via orthology, IEA based on Bmp7 (Mmu)
- fcgr1: implicated via orthology, IEA based on FCGR2A (Hsa)
- mmp9.2: marker via orthology, IEA based on MMP9 (Hsa)
- trpv4: implicated via orthology, IEA based on TRPV4 (Hsa)
- lpar1 (lysophosphatidic acid receptor 1): implicated via orthology, IEA based on LPAR1 (Hsa)
- mhc1-uba12 (major histocompatibility complex, class 1, UB alpha chain, subfamily 12): implicated via orthology, IEA based on HFE (Hsa)
- hspa1l: implicated via orthology, IEA based on Hspa1b (Rno)
- LOC100489735: marker via orthology, IEA based on MMP3 (Hsa), MMP8 (Hsa) | implicated via orthology, IEA based on MMP3 (Hsa), Mmp3 (Rno)
- LOC100494132: implicated via orthology, IEA based on FCGR2A (Hsa)
- col1a1: implicated via orthology, IEA based on COL1A1 (Hsa) | marker via orthology, IEA based on COL1A1 (Hsa), Col1a1 (Rno)
- egr1: marker via orthology, IEA based on EGR1 (Hsa)
- hspa1b: implicated via orthology, IEA based on Hspa1b (Rno)
- casp3.2: marker via orthology, IEA based on Casp3 (Rno)
- rps6: marker via orthology, IEA based on Rps6 (Rno)
- cd36l (CD36 molecule (thrombospondin receptor)-like): marker via orthology, IEA based on CD36 (Hsa); IEA based on Cd36 (Rno) | implicated via orthology, IEA based on CD36 (Hsa)
- mhc1-uba7.2: implicated via orthology, IEA based on HFE (Hsa)
- efemp2: marker via orthology, IEA based on Efemp2 (Rno)
- frzb: implicated via orthology, IEA based on FRZB (Hsa)
- fn1: marker via orthology, IEA based on FN1 (Hsa)
- mhc1-uba6: implicated via orthology, IEA based on HFE (Hsa)
- hmgb2 (high mobility group box 2): marker via orthology, IEA based on HMGB2 (Hsa)
- trpv4l.3: implicated via orthology, IEA based on TRPV4 (Hsa)
- tent5a: implicated via orthology, IEA based on TENT5A (Hsa)
- casp1: marker via orthology, IEA based on Casp12 (Rno)
- mhc1-uba15: implicated via orthology, IEA based on HFE (Hsa)
- mhc1-uca: implicated via orthology, IEA based on HFE (Hsa)
- fgfr1: implicated via orthology, IEA based on FGFR1 (Hsa)
- mr1l: implicated via orthology, IEA based on HFE (Hsa)
- LOC116408033: marker via orthology, IEA based on Ifna1 (Rno)
- nfatc1 (nuclear factor of activated T cells 1): marker via orthology, IEA based on Nfatc1 (Rno)
- gdf5: implicated via orthology, IEA based on GDF5 (Hsa), Gdf5 (Mmu)
- mhc1-uba16.3: implicated via orthology, IEA based on HFE (Hsa)
- ern1: marker via orthology, IEA based on Ern1 (Rno)
- igf2: marker via orthology, IEA based on IGF2 (Hsa)
- dll4: marker via orthology, IEA based on Dll4 (Rno)
- erg: implicated via orthology, IEA based on Erg (Mmu)
- bmp4: implicated via orthology, IEA based on BMP4 (Hsa)
- il4r: marker via orthology, IEA based on IL4R (Hsa) | implicated via orthology, IEA based on IL4R (Hsa)
- trpv1: implicated via orthology, IEA based on Trpv1 (Rno)
- cilp: implicated via orthology, IEA based on CILP (Hsa)
- fas: marker via orthology, IEA based on Fas (Rno)
- hbp1: marker via orthology, IEA based on HBP1 (Hsa)
- clec3b: implicated via orthology, IEA based on CLEC3B (Hsa)
- hspa5: marker via orthology, IEA based on Hspa5 (Rno)
- mhc1-uba7.5: implicated via orthology, IEA based on HFE (Hsa)
- LOC105946938: marker via orthology, IEA based on Il1b (Rno)
- col10a1: marker via orthology, IEA based on Col10a1 (Rno)
- lrp5: implicated via orthology, IEA based on LRP5 (Hsa)
- eef1a1: marker via orthology, IEA based on Eef1a1 (Rno)
- matn3: implicated via orthology, IEA based on MATN3 (Hsa), Matn3 (Mmu)
- mhc1-uba5: implicated via orthology, IEA based on HFE (Hsa)
- mhc1-uba13.3: implicated via orthology, IEA based on HFE (Hsa)
- gsr: marker via orthology, IEA based on GSR (Hsa)
- map1lc3b: marker via orthology, IEA based on Map1lc3b (Rno)
- ar: implicated via orthology, IEA based on AR (Hsa)
- mhc1-uba16.2: implicated via orthology, IEA based on HFE (Hsa)
- bad: marker via orthology, IEA based on BAD (Hsa)
- esr2: implicated via orthology, IEA based on ESR2 (Hsa)
- dgat2: marker via orthology, IEA based on DGAT2 (Hsa)
- hsp70: implicated via orthology, IEA based on Hspa1b (Rno)
- smad3 (SMAD family member 3): implicated via orthology, IEA based on Smad3 (Mmu)
- adamts5: marker via orthology, IEA based on ADAMTS5 (Hsa), Adamts5 (Rno)
- cav1: marker via orthology, IEA based on Cav1 (Rno)
- pomc: implicated via orthology, IEA based on POMC (Hsa)
- tnfrsf11b: implicated via orthology, IEA based on TNFRSF11B (Hsa)
- pecam1: marker via orthology, IEA based on Pecam1 (Rno)
- aspn: implicated via orthology, IEA based on ASPN (Hsa)
- LOC116406860: implicated via orthology, IEA based on FCGR2A (Hsa)
- efemp1: marker via orthology, IEA based on EFEMP1 (Hsa) | implicated via orthology, IEA based on efemp1 (Dre)
- ins (insulin): marker via orthology, IEA based on INS (Hsa)
- LOC105948365: implicated via orthology, IEA based on IL4R (Hsa) | marker via orthology, IEA based on IL4R (Hsa)
- tnfsf10: marker via orthology, IEA based on Tnfsf10 (Rno)
- atp7a: implicated via orthology, IEA based on Atp7a (Mmu)
- myl3: implicated via orthology, IEA based on Myl3 (Mmu)
- serpina1: marker via orthology, IEA based on SERPINA1 (Hsa), Serpina1 (Rno)
- ptger2: implicated via orthology, IEA based on Ptger2 (Rno)
- mhc1-uba14: implicated via orthology, IEA based on HFE (Hsa)
- jag1: marker via orthology, IEA based on JAG1 (Hsa)
- mmp1: marker via orthology, IEA based on MMP1 (Hsa), MMP8 (Hsa), Mmp1 (Rno)
- f2: implicated via orthology, IEA based on F2 (Hsa)
- casp10 (caspase 10): marker via orthology, IEA based on Casp8 (Rno)
- ihh: marker via orthology, IEA based on IHH (Hsa), Ihh (Rno)
- XB5960289: implicated via orthology, IEA based on FCGR2A (Hsa)
- napepld: marker via orthology, IEA based on Napepld (Rno)
- map1lc3a: marker via orthology, IEA based on Map1lc3a (Rno)
- enpp1: implicated via orthology, IEA based on Enpp1 (Mmu)
- mhc1-uda (major histocompatibility complex, class 1, UD alpha chain): implicated via orthology, IEA based on HFE (Hsa)
- mhc1-uba7.6: implicated via orthology, IEA based on HFE (Hsa)
- dkk1 (dickkopf WNT signaling pathway inhibitor 1): implicated via orthology, IEA based on Dkk1 (Rno)
- mhc1-uba13.4: implicated via orthology, IEA based on HFE (Hsa)
- mhc1-uba1.2: implicated via orthology, IEA based on HFE (Hsa)
- ulk1: marker via orthology, IEA based on Ulk1 (Rno)
- mhc1-uba13: implicated via orthology, IEA based on HFE (Hsa)
- epo: implicated via orthology, IEA based on EPO (Hsa)
- lrpap1: marker via orthology, IEA based on Lrpap1 (Rno)
- bmpr1a: implicated via orthology, IEA based on Bmpr1a (Mmu)
- ngf: implicated via orthology, IEA based on Ngf (Rno)
- igf1: marker via orthology, IEA based on IGF1 (Hsa); IEA based on Igf1 (Rno)
- LOC100490728: implicated via orthology, IEA based on HFE (Hsa)
- epas1: marker via orthology, IEA based on EPAS1 (Hsa)
- b2m: marker via orthology, IEA based on B2M (Hsa)
- bax: marker via orthology, IEA based on BAX (Hsa), Bax (Rno)
- casp6: marker via orthology, IEA based on Casp6 (Rno)
- eif2ak3: marker via orthology, IEA based on Eif2ak3 (Rno)
- mhc1-uba4: implicated via orthology, IEA based on HFE (Hsa)
- tgfbr1: implicated via orthology, IEA based on Tgfbr1 (Mmu)
- adamts14: implicated via orthology, IEA based on ADAMTS14 (Hsa)
- cyp19a1: implicated via orthology, IEA based on CYP19A1 (Hsa)
- hif1a (hypoxia inducible factor 1 subunit alpha): marker via orthology, IEA based on HIF1A (Hsa)
- ddit3 (DNA damage inducible transcript 3): marker via orthology, IEA based on Ddit3 (Rno)
- ncor2: implicated via orthology, IEA based on NCOR2 (Hsa)
- cd36: marker via orthology, IEA based on Cd36 (Rno); IEA based on CD36 (Hsa) | implicated via orthology, IEA based on CD36 (Hsa)
- ghr: implicated via orthology, IEA based on GHR (Hsa)
- mhc1-uba13.2: implicated via orthology, IEA based on HFE (Hsa)
- hmgb1: marker via orthology, IEA based on HMGB1 (Hsa)
- kdrl: marker via orthology, IEA based on FLT1 (Hsa)
- il1b: marker via orthology, IEA based on Il1b (Rno)
- mhc1-uaa: implicated via orthology, IEA based on HFE (Hsa)
- kl: implicated via orthology, IEA based on KL (Hsa)
- casp7: marker via orthology, IEA based on Casp7 (Rno)
- casp8: marker via orthology, IEA based on Casp8 (Rno)
- tgfbr2: implicated via orthology, IEA based on TGFBR2 (Hsa)
- fcrla: implicated via orthology, IEA based on FCGR2A (Hsa)
- col2a1: implicated via orthology, IEA based on COL2A1 (Hsa), Col2a1 (Rno); IEA based on COL2A1 (Hsa)
- lep: marker via orthology, IEA based on LEP (Hsa)
- col9a1: implicated via orthology, IEA based on Col9a1 (Mmu)
- casp9: marker via orthology, IEA based on Casp9 (Rno)
- igf1r: marker via orthology, IEA based on IGF1R (Hsa)
- ncam1: marker via orthology, IEA based on Ncam1 (Rno)
- ddr2 (discoidin domain receptor tyrosine kinase 2): marker via orthology, IEA based on Ddr2 (Rno) | implicated via orthology, IEA based on DDR2 (Hsa)

Identifier: DOID:8398
Synonyms: degenerative arthritides; Degenerative Arthritis; degenerative joint disease; DIPOA; GOA1; hypertrophic arthritis
Parent terms: is a rheumatic disease; is a arthritis; is a Diseases of the Aged
